# FOXR2 (forkhead box R2)

Organism: Homo sapiens
Source: ChEA3, GTEx co-expression library
Content: the 300 genes whose expression follows the factor's most closely across GTEx samples

Co-expressed genes (300):
DMRT1 MAGEB4 SEPTIN14 CST9L TAF7L TRPC5OS DEFB123 PRAME MAGEB1 SSX3 DAZL DCAF4L2 PASD1 ISYNA1 ASZ1 CTCFL TOPAZ1 MAGEB3 C18orf63 DCAF12L1 MAGEC2 EPPIN MAGEA4 SMC1B DCAF4L1
SYCP3 PRND TSPYL6 FMR1NB ACTL8 PPP4R3C ZCWPW1 SYCP1 PRDM9 ANHX MAGEA3 TRIM60 TEX101 DMRTC2 RNF17 RBMXL3 MAGEC1 MEIOB TFDP3 FATE1 SPO11 GLUD2 CCDC172 MAGEB2 WFDC6
MAGEB6 PRR23A KIAA1210 DPEP3 RTL9 C5orf47 CMTR1 MEIOSIN RBM46 LUZP4 SLC52A3 TERB1 STK31 TEX14 PRR23B MAGEA1 MAJIN HORMAD1 ESX1 ZNF541 FBXO47 GSTM3 DEFB119 TDRD1 MAGEB10
MORC1 STAG3 PIWIL2 TDRG1 TDRD12 RAD51AP2 PAGE1 MOV10L1 SLC25A31 OOSP2 LINC01206 EID3 DDX4 HORMAD2 FKBP6 TEX19 WNK3 DMRTB1 CCDC73 RBM44 PAGE5 DCAF8L1 ANKRD31 TKTL1 MAGEA6
TRIM71 ASB9 PSMA8 CHEK2P2 LINC01019 TDRD5 TSPY2 KDM5B SCAND3 REDIC1 ZNF560 SYCP2 SPATA22 KEL TEX30 FOXR1 PRDM7 KCTD19 CCNB3 HMGN5 KASH5 IHO1 LINC00564 SAGE1 ZNF729
DDX43 GGA1 REEP6 NR6A1 DNAJC5G SYCE1 EXD1 NPAP1 ZPBP2 KRABD1 LINC00837 SYNGR4 HENMT1 LIN28B RBMXL2 KIF24 NUP188 SLC9C2 PIWIL1 HSF2BP SUPT5H LINC01606 TUBB4B TOMM34 C19orf84
IFT122 TCAM1P TESMIN RHOXF2 RAD9B MAGEA10 CCDC158 PRRC2A GDPD4 VCX3A FAR2P1 WDR62 LINC01148 SENP1 SPDYA LDHAL6B ADAD2 SSX1 HERC5 MEIOC KDM1A IFI27L1 MAGEA11 MAEL PPM1G
NUP210L LINC00661 LINC00879 SRRM2-AS1 NXF3 TKTL2 CHODL PNMA6E LINC01015 DNAH8 SHOC1 INCA1 SHCBP1L BTBD18 SAYSD1 BOLL TERB2 MRGBP ATP8B5P HSF5 PHF7 LINC02367 CETN3 WDR87 KDM4D
PAGE2 LINC02116 SAP130 XAGE5 MEX3B PTPRVP GLB1L LINC01838 TBX22 DCAF8L2 LINC00905 TUBA3D TBL2 AURKC MIR202HG NAA11 PRR19 COX6B2 C9orf43 ZNF473 SERPINA5 DPY19L2P2 PKMYT1 ADAM2 C5orf58
LINC00567 RAD17 NANOS2 BUD23 TTC21A STRN4 FAM225A DSCR8 TUBA3C DNAAF8 BRD8 REXO5 LINC01815 LEF1-AS1 FAM9A HDGFL1 FBRS DNM1P46 MAGEB16 PLEKHG4 POM121L2 FOXN4 GPR137 BAG6 COX8C
YBX2 LINC00654 TCP10L3 CCDC87 LINC01692 SYCE2 USP29 LINC02475 ZPBP ANKRD30BL LINC00477 AGBL5 FAM228A SLC25A3P1 SPINK2 SPESP1 CCDC157 LINC00930 CATSPERE SLC6A10P STKLD1 RPL39L TSPY1 MARCHF11 C2orf78
PRSS38 SYCE3 TPRX1 KRT18P55 TSPY10 SLC6A16 CCDC150 LINC02901 KCNK13 SLC9B1 TEX15 DRC10 TSPYL5 TDRD10 SBNO1 LINC00904 ZNF711 SRRT CATSPERG ATP8B3 SDK2 MYADML CAPN11 PFN4 TMEM225B
